Set: PMC3493483-ppat.1003002.s009.pdf-20-MAP3K2 MAP3K2
Species: Homo sapiens
Database: Enrichr library Rummagene kinases
Study: PMC3493483
Set type: gene sets mined from supplementary tables of open-access papers
Resource: https://rummagene.com/

Genes (68):
AFDN MAVS MDGA2 MITD1 MCM2 ME1 MID1 ETFBKMT MAST4 MDM4 MED13L MICAL1 MAZ MELK MBOAT1 MELTF MGP MIB1 MFN1 MMD MED22 MED7 MCM6 MAPK6 MFAP3
MDH1 MASP2 MICALL1 MCM8 MBD1 MAPK8 MAS1 MIA MEGF6 BORCS8-MEF2B MBNL1 MCTP1 MGAT4A MET MAPKAPK2 MBP MLXIPL MIER1 MEF2B MB21D2 MAPK1IP1L MARK1 MCL1 MGST1 MITF
MAP4K5 METTL5 MEGF9 MFSD8 MB MLC1 MAP4K3 MAP7 MEF2C OGA MAP3K9 MRTFB MICALL2 MARCHF6 MGST3 MAPK7 MED13 MLXIP
